microRNA set: Highly expressed in Beta cell
Species: Mus musculus
Database: miEAA, Cellular miRNAome Highly expressed mature

microRNAs (10):
- mmu-let-7c-5p
- mmu-let-7f-5p
- mmu-miR-127-3p
- mmu-miR-148a-3p
- mmu-miR-182-5p
- mmu-miR-192-5p
- mmu-miR-26a-5p
- mmu-miR-27a-3p
- mmu-miR-375-3p
- mmu-miR-7b-5p
